# Isoorientin

Organism: Homo sapiens
Source: DSigDB
Evidence: ChEMBL activity

Targets (1):
- KDM4A (lysine demethylase 4A): Potency 31622.8 nM
